KEGG_MEDICUS_REFERENCE_VINCULIN_TALIN_INTEGRIN_MACROMOLECULAR_COMPLEX
Homo sapiens, MSigDB 2026.2.Hs, KEGG MEDICUS pathways

Pathway Definition from KEGG: ECM == LAMA == (ITGA+ITGB) == TLN == VCL == ACTN == ACTB/G == Z-disc. Vinculin-talin-integrin macromolecular complex. Pathway ID: N01815. Pathway type: Reference. Pathway class: nt06539 Cytoskeleton in muscle cells.

Exact source: N01815

Members (17):
- ACTN2 (actinin alpha 2)
- ITGA1 (integrin subunit alpha 1)
- ACTG2 (actin gamma 2, smooth muscle)
- TLN1 (talin 1)
- ACTB (actin beta)
- LAMA2 (laminin subunit alpha 2)
- ITGA7 (integrin subunit alpha 7)
- VCL (vinculin)
- TLN2 (talin 2)
- ITGA3 (integrin subunit alpha 3)
- ITGA6 (integrin subunit alpha 6)
- ITGA2 (integrin subunit alpha 2)
- ITGB4 (integrin subunit beta 4)
- ACTG1 (actin gamma 1)
- ACTN3 (actinin alpha 3)
- ITGB1 (integrin subunit beta 1)
- LAMA1 (laminin subunit alpha 1)
